Organism: Xenopus tropicalis
Source: Gene Ontology annotations
Aspect: biological process
Evidence codes: IBA biological aspect of ancestor; IEA electronic annotation; ISS sequence or structural similarity

Genes annotated directly (4):
- ddx6 (DEAD-box helicase 6): acts upstream of or within, ISS | involved in, IBA
- zar1l (zygote arrest 1 like): acts upstream of or within, IEA | involved in, IBA
- zar1 (zygote arrest 1): acts upstream of or within, IEA | involved in, IBA
- zar1l2 (zygote arrest 1 like 2): acts upstream of or within, IEA | involved in, IBA

Genes annotated directly: acts upstream of or within, IEA (5):
samd4a, trim71, samd4b, cnot1, ireb2

Genes annotated directly: acts upstream of or within, ISS (4):
- cpeb3 (cytoplasmic polyadenylation element binding protein 3)
- fmr1 (fragile X messenger ribonucleoprotein 1)
- lsm14a (LSM14A mRNA processing body assembly factor)
- patl2 (protein associated with topoisomerase II homolog 2)

Genes annotated directly: involved in, IBA (13):
- cnot9 (CCR4-NOT transcription complex subunit 9)
- eif2ak2
- eif2ak3
- eif4enif1
- LOC101733112 (protein nanos)
- malsu1 (mitochondrial assembly of ribosomal large subunit 1)
- mrpl13 (mitochondrial ribosomal protein L13)
- nanos1 (nanos homolog 1)
- nanos2 (C2HC-type zinc finger 2)
- nanos3 (nanos homolog 3)
- pkr2 (double-stranded RNA activated protein kinase 2)
- rida (reactive intermediate imine deaminase A homolog)
- rpl13a (ribosomal protein L13a)

Further genes annotated to more specific terms (17):
shfl, cpeb1, eif2s1, ago4, eif2ak4, ago3, eif4ebp2, gigyf2, ago2, rbm24, cpeb4, dap, cpeb2, rack1, paip2b, srp9, gigyf1

GO term: negative regulation of translation
Any process that stops, prevents, or reduces the frequency, rate or extent of the chemical reactions and pathways resulting in the formation of proteins by the translation of mRNA or circRNA.
Identifier: GO:0017148
Synonyms: down regulation of protein biosynthetic process; down-regulation of protein biosynthetic process; downregulation of protein biosynthetic process; negative regulation of protein anabolism; negative regulation of protein biosynthesis; negative regulation of protein biosynthetic process
Parent terms: is a regulation of translation; is a negative regulation of gene expression; is a negative regulation of protein metabolic process
Regulates: negatively regulates translation
Child terms with annotated genes: miRNA-mediated gene silencing by inhibition of translation (4); negative regulation of translational elongation (4); negative regulation of translational initiation (8); negative regulation of cytoplasmic translation (7)
